Organism: Homo sapiens
Source: KEA3, STRING library
Content: functional partners from STRING

Associated proteins (1093):
KDM4B, CCK, KLB, SULT1E1, IRS1, CDC42, EIF4E, SSR1, FURIN, ATF7, HDAC9, TRIB3, PTPRA, ERBB4, RAPGEF3, FLT4, HLA-C, ZNRF2, KRT18, NGF, MAPT, HSP90AA1, HBEGF, CAPN8, PLD3,
CDH1, BGLAP, CHD4, KSR1, CREB1, DUSP5, UGGT2, APOE, ERO1A, BRPF1, SPRY4, FOXK2, BATF, RNF213, GRHPR, TFRC, ODC1, KRT8, TMTC2, HPRT1, TEK, BACE1, SHC1, G3BP1, MBTPS2,
IL17A, COL1A1, CXCL8, ATG5, MAP1A, RNF151, HSPB2, SCAMP4, KITLG, IFI44L, USP40, IRS4, USP47, ATP2A2, PTPN13, CASP2, FLT3, CD69, YAP1, GRB2, CAPN10, COL3A1, TNFRSF10B, SYP, MUC1,
PBK, EFS, FRS2, USP43, GADD45A, CDC25C, ILF3, E2F1, DUSP10, ICAM1, HLA-E, TSC2, IP6K2, KIF3A, SIL1, SCN10A, PAX4, ACTG1, ASIC1, PI4K2A, NOTCH1, GSK3B, PTS, MMP3, SPRY2,
PDIA4, MRPL40, LMNB1, SORCS1, NTRK2, ATP7A, FOSB, DLG4, DNAJC5B, IL1B, EDEM1, IFIH1, CFLAR, ZBP1, CYP2B6, JUND, RAD51, ACP5, RPGR, GSR, CNOT8, TLR9, PTPN11, ERBB3, USP41P,
CD274, FPR2, CDNF, CHEK1, VCAM1, CDKN2A, AURKA, HTT, PIR, EPN2, MMP9, EIF2B4, PTK2, LNX1, RPS6KB1, POU5F1, ETS1, GABARAPL1, ITPKC, SLC2A2, GCG, RPL31, GRN, RPS6, EREG,
MGAM, BCL6, NLRP3, UHMK1, NFATC1, PROM1, CWC22, TYRO3, TRAF4, DIABLO, ACKR4, SOD1, CD5, TLR2, IGF1, CDK1, DNAI4, NME1, BCL2L2, MAPK9, EPHB1, PGR, USP7, EGF, ETV5,
WDTC1, EPO, HIF1A, TP53, GPX1, AGTR2, DAB2IP, BRF1, TAS2R40, IQGAP1, FGF1, PLAUR, NOSIP, FLT1, ADCY10, FGF19, RCC1L, FOSL1, RPIA, RB1, RRM1, HERC2, CCNE2, CTRL, FGF9,
RNF41, PLAU, DCT, KMT2D, SNAI2, HTRA4, PIK3CG, HERPUD1, ALPL, MAPK1, GRIA1, DYNLL1, OPRK1, BMI1, TRPM1, RIGI, HARS2, MYEF2, PLD1, FGF4, HSPB3, CXCL1, CEP290, CD24, HAMP,
NF2, RET, ALPK3, CPVL, MYD88, IL21, CCNE1, STAT5A, NEUROG3, PLG, DIS3L, SPNS1, GINS1, MAP3K8, MAP2K2, DDX60, HDAC1, UBE3C, CCNA1, JAK2, MX1, MTFR1, HSPA4, SLC19A2, RPS6KA3,
DDIT3, MGMT, SLC2A1, LOX, IGFBP3, OPRM1, AKT2, AKTIP, ERO1B, BCL2L1, TLR3, SKP2, MYB, SMAD2, KDR, MAP2K1, AIRE, POTEF, NME2, OCLN, DDR2, LEP, MYC, PTPN9, PPIB,
PCSK1, PGBD1, FNDC5, MBP, TRIM33, NCOA6, EIF3L, MFSD6L, HBE1, PTGS2, CCND1, TH, EZH2, RCBTB2, SYVN1, EIF2S3, ATF4, DECR1, MMP1, BRAF, ANKRD45, CTNNB1, GGT1, CNR1, OGFOD3,
LPAR1, SLC4A11, SNAI1, NFKBIA, IRF6, RCBTB1, CD28, ERN2, EDN1, MAPK3, SERP1, CAT, CAPN9, HPGDS, CDK4, VCL, GPATCH1, ATM, RCCD1, EEA1, MYO5C, DUSP3, REM1, NTRK1, EDEM3,
DNAJB9, EIF2B2, CHD5, SPMIP9, NCOR1, SOS1, SERPINE1, CD34, CLUH, STAT6, CD86, PPP1CC, RFX6, CASR, MTG2, MAPK8, DDX41, GAPDHS, ARF1, PDGFRB, MAP2K7, MAPK14, EXOC6B, SOX2, PKDREJ,
FOXP3, TJP1, LCP2, MMP13, NOX4, CDH5, ITPR3, SMUG1, SPRED1, VEGFC, RNF175, NEUROD1, GALNT1, GUCY1A2, PPP1R42, PKP4, KEAP1, GALNT12, CX3CL1, KMT2A, ILF2, ESS2, SEC63, MFN2, HDAC4,
USP18, CHRDL1, CSNK2A2, NFKB1, MANF, JUN, CFL1, PTPN5, EIF4G1, CTLA4, PCSK5, KIF13B, PI3, VEGFA, RRAS, EPC2, SPP1, CNOT7, EXOC6, ZAP70, RARS1, MAP3K5, MYBL2, DUSP9, NANOG,
SYN1, ERCC1, SFTPC, LMNA, BATF3, IFNG, AXL, FGFR1, MTDH, ZNF461, LAT, MAU2, TREM2, CTNND2, GRIN2A, BCL2L10, WNT3A, CLK1, PTPA, GATA4, FYRD1, IL5, KIT, EML4, XIAP,
MET, CCR7, FOXM1, RABGGTA, SOCS3, RICTOR, SOX9, HELZ2, PDYN, GAP43, MAPK11, STAT5B, ATP2C1, LRP8, CDK2, CDH2, DNAJB1, HSP90B1, PMAIP1, MYOG, MYBL1, INTS5, SREBF1, DUSP16, CDK6,
NPM1, AGTR1, PTPN1, RASGRP1, HDAC2, RBFOX3, THOC6, IPO7, IL3, PRDX1, RASA1, PLEK, H3-7, IDH1, KL, SELL, TLR5, EIF2S1, NAP1L2, JRKL, RTL10, DHX16, LRPAP1, PGF, GUCY1A1,
ZFP57, EIF2AK1, CCNA2, GAB2, RHO, NAP1L5, TNS1, IGF2, DRD1, ARRB2, ESR2, CSDE1, PTEN, TNFRSF1A, ARV1, CLN3, GNAQ, SST, LGALS3, NFE2, TRAF7, SIRT1, RAF1, STAT3, PLCG1,
RELB, CAPN2, AIDA, PLD4, DAGLA, COPS2, THNSL2, BRCA1, IBSP, DUSP4, AKT1S1, CHAT, SH3BP5, GFAP, DERL1, CNOT4, HSPA13, SMAD7, SHF, PRPF3, VWF, CD19, CASC3, TRAF5, TRAF6,
HMOX2, ESR1, EIF4EBP1, AREG, IL6, NEK9, EIF5, TIMP2, BIRC2, WWTR1, CXCL10, IL10, CDH17, TOP1, USP36, EPCAM, ETV4, CEBPA, PIM3, PPP1CB, PDIA3, APP, EPN1, SEC24D, SMAD3,
BIRC3, RELA, EPOR, PTPRC, MTOR, HMOX1, FGF7, CEBPB, PNPLA2, OPRD1, AR, SLC9C2, ZNF740, NOB1, MAP1LC3B, SLC1A7, SDHC, DUSP2, SDC1, CCNB1, CHKB, KCNJ11, DEK, SLC12A5, EIF2B3,
CYP19A1, CHAC1, MMP2, CCL5, BBC3, GRM1, TLR10, HRAS, IL18, MMP7, NAP1L6P, RUNX2, TES, ALDH7A1, ABCB1, ITPR1, IRF7, EPC1, CTSK, PDE7A, GAB1, GTPBP10, PIK3C3, RPS6KA1, WFS1,
PRDM10, ABCC8, FGFR4, PTF1A, SAG, HSPB1, DDX60L, PIP5K1A, SYNGAP1, RNF121, EIF4B, DCAF13, HECTD4, MRAP, EIF1, ADAR, NFKBIB, PHLPP1, TNFRSF13C, DDB2, PKM, CASP9, PTCH1, NES, PLD2,
CREB3L2, SCAMP2, IPMK, SUCLG1, NENF, ALB, DNM1L, BTK, PIGS, NME1-NME2, ALDH1A1, PSEN1, ALAD, USP48, DRD5, MYCN, ATF2, BDNF, KLHL27, EGR1, FOXO3, MAP1LC3A, PPP1R15B, PPP1CA, NGFR,
TYR, FOXO1, CASP1, RPL19, DCSTAMP, POMC, CYCS, MAPK10, SP7, FSIP1, NAP1L3, TWIST1, NOS3, CCL2, TBK1, MITF, TGFBR1, AGER, CREB3L1, PSMC6, BCL2, SHH, GDNF, RAPGEF4, ETV1,
NKRF, TTK, FN1, LCK, CREB5, CHKA, CD80, PIK3CA, G3BP2, APAF1, CALU, EIF2AK4, NRG1, PINK1, CALCA, NFATC2, FOSL2, ATP2B4, GNA11, SOD2, FOXK1, FADD, NR3C1, WDR76, PECAM1,
PLRG1, DUSP12, PPOX, DNAJC10, ZEB1, HDAC5, PLCG2, NPS, FYN, TIMP1, KRAS, REL, TRAF1, NF1, ADIPOQ, HMGB1, ALS2, NTF4, RACK1, TYRP1, SIGMAR1, P4HB, MDM2, MMP14, CYBB,
SOAT2, MREG, ITGAX, BMP2, BRD1, CSNK2A1, RALGDS, GATA6, TNFSF10, PIKFYVE, CD38, BECN1, SRC, IGF1R, GJA8, GALK2, AQP5, EIF2AK2, AKT1, PRKRA, SMAD4, NCOR2, NRP1, ABCG2, KIAA1549,
MFSD6, USP25, CTSB, RHOC, GLT8D2, FGFR3, SNCA, CCN2, CAPN5, IL2, USP24, PRKN, SYK, SPTLC1, AGT, OPRL1, FST, A1BG-AS1, DUSP7, ATG7, PPP2CA, ADAM17, COX4I1, HERC1, EXOC3L2,
BIN1, SMARCB1, ATF5, COPS5, DENND6A, CXCR4, NUDCD1, NOTCH4, ATG3, GLI1, PI4KA, CXCL12, NRAS, UROS, GCM2, IKBKB, IL4, SDHB, IER3IP1, CNTF, SULF1, ERBB2, TBX1, BANP, DCAF10,
H2AX, RNASEL, GAPDH, USO1, PSMB3, MMP8, CD40, CCND2, TLR7, BBS7, SPNS3, ASNS, CRY1, EIF2A, IL6R, KRT14, TLR4, SUFU, GCN1, LAMP2, HYOU1, CD44, HGF, TNFRSF10A, VIM,
DUSP1, RPL14, DUT, SQSTM1, TNFSF11, PRL, SP1, VRK3, DIS3L2, SLC9A4, TACSTD2, CDKN3, CD68, RSPH14, CNR2, TRPV1, CBL, UGGT1, AIF1, ZZEF1, GLIS3, FGFR2, SERGEF, ITGAM, IFT172,
BAX, CRKL, ATF6, CDKN1B, GALNT5, SLC9A1, CASP8, INS, SEC61A1, FGF13, SCAMP1, KDM4A, PHC3, METTL15, EEF2, PXN, PTP4A3, INPPL1, FGF23, CSNK2A3, PPARG, TLR6, HSPA8, UROD, GCLM,
WDFY2, NOS2, SPRY1, ENDOG, FGF2, DDB1, JDP2, GRIN2B, VAV1, GCNT3, SCAMP3, ITPKB, EIF2B5, SLC1A5, EIF3I, EPN3, EIF2S2, CASP3, HNF4A, OPA1, MMP10, NUMB, TAF5, PPP1R1B, PIK3R1,
DMTF1, MPO, GPER1, TNF, IARS1, HARS1, CCND3, DRD2, MCL1, MUC5AC, FASLG, USP34, HSPA5, SMARCA5, DENND6B, CLIC4, ZIC4, HSPA1A, DNAJC5, DNTT, TERT, PDGFB, OSTF1, PEBP1, STAT1,
PTPN7, HDAC6, CAPN1, ATP2A1, TRPM4, GCLC, SOCS1, PARP1, CDKN1A, CYP1A1, DDIT4, TAC1, GPT, PSMB1, RNASE1, MBTPS1, SPON1, RAC2, TRAF3, PER1, KMT2C, EP300, GCM1, CREB3L3, ATF3,
BATF2, TBP, GALK1, DET1, BMP4, CLEC14A, TGFA, GCK, NAP1L1, SLC9A2, MAP2K4, IRF3, MAPK7, WDR48, GGTLC3, PLCE1, DUSP6, IKBKG, GAS6, TAF5L, TXNL4B, TDO2, RCC1, CALR, PSEN2,
SPNS2, CSF3, TLR8, IL13, PTH, RAB5A, PDZRN3, ATG12, MT-CYB, CCR2, RPTOR, PRDX2, NAP1L4, RHBDL3, FGF21, SCAMP5, PDZRN4, IRS2, RPS6KA2, PCSK9, DUSP8, AFP, TGM5, GGT2P, KCNMB3,
ERN1, DDX53, DAGLB, ATF6B, MZF1, REN, NRF1, ATG16L2, IBTK, CIB1, KLF4, CAV1, ZNFX1, FGF11, HSH2D, USP9X, MOBP, CD40LG, EGFR, DNAJC3, THY1, FOS, FGF10, IGLL1, DCAF6,
SLC2A4, BCL2L11, CCDC134, DIS3, PDX1, ATP1B1, NQO1, KRT19, ARAF, USP28, ITPR2, IP6K3, NTF3, SLC25A16, ABCF3, ZBTB11, NFE2L2, STYXL1, PPP1R15A, CANX, ACTB, ANXA5, IP6K1, GLUL, ZSCAN1,
CASP7, CRY2, CAPN6, ACKR3, CALM1, PYCARD, ROMO1, FOXI3, CSF1, FGF8, MFN1, CALCR, STAU1, CAPN7, ARRB1, GJA1, FGR, TRAF2, PLAT, RHOA, STX6, STK11, PICALM, TLR1, TGFB1,
TACR1, CXCR2, BTC, ALK, TEN1, CASP4, PIK3CB, RAB11FIP2, ITGB1, MLANA, XBP1, GALNT16, B2M, DHX9, MUC13, TXN, BSG, CSF2

Kinase: EIF2AK3 (eukaryotic translation initiation factor 2 alpha kinase 3)
